# mitotic spindle organization

Organism: Aspergillus nidulans FGSC A4
Source: Gene Ontology annotations
Aspect: biological process
Evidence codes: IBA biological aspect of ancestor; IEA electronic annotation

A process that is carried out at the cellular level which results in the assembly, arrangement of constituent parts, or disassembly of the microtubule spindle during a mitotic cell cycle.

Genes annotated directly (5):
- ANIA_01424 (uncharacterized protein): involved in, IEA
- benA: involved in, IEA
- mipA: involved in, IBA; IEA
- rrd1: involved in, IBA; IEA
- tubC: involved in, IEA

Genes annotated directly: involved in, IBA (10):
nuf2, ANIA_10225, nudA, ANIA_02886, bcp1, plkA, ANIA_05815, ANIA_00715, alpA, rrd2

Further genes annotated to more specific terms (12):
npl4, stu1, AN1361, klpA, ANIA_04867, tvp38, bimC, ANIA_10137, bimG, cdc48, ANIA_02128, ANIA_05873

Identifier: GO:0007052
Synonyms: mitotic spindle organisation; spindle organization and biogenesis during mitosis
Parent terms: is a spindle organization; is a microtubule cytoskeleton organization involved in mitosis
Child terms with annotated genes: mitotic spindle elongation (9); mitotic spindle disassembly (4); mitotic spindle formation (spindle phase one) (1); mitotic spindle assembly (10)
